Organism: Homo sapiens
Source: Harmonizome dataset DisGeNET Gene-Disease Associations
Set type: disease
Association: gene-disease associations curated from genetic association studies
Measurement: genetic association by data aggregation from genome-wide association and other genetic association studies

Genes (33):
ADIPOR1, ADORA2B, AHR, AICDA, ALB, CCL2, CCL3, CCL4, CFTR, CYP1A1, CYP1A2, ELF3, FGF7, FN1, HMOX1, IL6, MME, MMP12, MMRN1, NGF, NTRK1, PDGFD, SCGB1A1, SFTPA1, SFTPA2,
SFTPD, SIRT1, SOD1, TGFA, TLR4, TNC, TNF, TNFRSF1A

Gene set: Chronic Lung Injury
Link: https://www.disgenet.org/browser/0/1/0/C2350344
